# Endometrial carcinosarcoma

Organism: Homo sapiens
Source: DisGeNET, all sources
Class: Neoplastic Process

Score below 0.1, mostly text-mined (8):
EGFR, ERBB2, ALK, IGF2, KIT, MRC1, TP53, MIR205

UMLS: C4517098
